# SCF-beta-TrCP mediated degradation of Emi1

Organism: Homo sapiens
Source: Harmonizome dataset Reactome Pathways 2024
Set type: pathway
Association: protein-pathway associations from curated pathways
Measurement: association by literature curation

Genes (42):
ADRM1, BTRC, CDC20, CUL1, FBXO5, FZR1, PSMA1, PSMA2, PSMA3, PSMA4, PSMA5, PSMA6, PSMA7, PSMB1, PSMB2, PSMB3, PSMB4, PSMB5, PSMB6, PSMB7, PSMC1, PSMC2, PSMC3, PSMC4, PSMC5,
PSMC6, PSMD1, PSMD11, PSMD12, PSMD13, PSMD14, PSMD2, PSMD3, PSMD6, PSMD7, PSMD8, RPS27A, SEM1, SKP1, UBA52, UBB, UBC

Link: https://reactome.org/PathwayBrowser/#/R-HSA-174113
